inosine biosynthetic process
Danio rerio, Gene Ontology annotations

The chemical reactions and pathways resulting in the formation of inosine, hypoxanthine riboside, a nucleoside found free but not in combination in nucleic acids except in the anticodons of some tRNAs.

Identifier: GO:0046103
Synonyms: inosine anabolism; inosine biosynthesis; inosine formation; inosine synthesis
Parent terms: is a inosine metabolic process; is a purine ribonucleoside biosynthetic process
Aspect: biological process
Evidence codes: IBA biological aspect of ancestor; ISS sequence or structural similarity

Genes annotated directly (3):
- mapda (N6-Methyl-AMP deaminase): involved in, IBA
- ada2a (adenosine deaminase 2a): involved in, IBA
- ada (adenosine deaminase): involved in, ISS; IBA
